# Malignant Bone Neoplasm

Organism: Homo sapiens
Source: DisGeNET, all sources
Class: Neoplastic Process

Score 0.3 or more (8):
MMP2 MMP9 PLAU PLOD2 PTGS2 TGFBR2 NCOA3 BAP1

Score below 0.1, mostly text-mined (117):
- OPRM1 (opioid receptor mu 1)
- TNF (tumor necrosis factor)
- CNR2 (cannabinoid receptor 2)
- EWSR1 (EWS RNA binding protein 1)
- P2RX7 (purinergic receptor P2X 7)
- SIRT1 (sirtuin 1)
- CASP3 (caspase 3)
- ESR1 (estrogen receptor 1)
- MTOR (mechanistic target of rapamycin kinase)
- GDNF (glial cell derived neurotrophic factor)
- IL6 (interleukin 6)
- PENK (proenkephalin)
- PIK3CA (phosphatidylinositol-4,5-bisphosphate 3-kinase catalytic subunit alpha)
- PIK3CB (phosphatidylinositol-4,5-bisphosphate 3-kinase catalytic subunit beta)
- PIK3CD (phosphatidylinositol-4,5-bisphosphate 3-kinase catalytic subunit delta)
- PIK3CG (phosphatidylinositol-4,5-bisphosphate 3-kinase catalytic subunit gamma)
- TLR3 (toll like receptor 3)
- TP53 (tumor protein p53)
- TRPV1 (transient receptor potential cation channel subfamily V member 1)
- HDAC9 (histone deacetylase 9)
- FOXP1 (forkhead box P1)
- GRK2 (G protein-coupled receptor kinase 2)
- BDNF (brain derived neurotrophic factor)
- CXCR5 (C-X-C motif chemokine receptor 5)
- BMI1 (BMI1 proto-oncogene, polycomb ring finger)
- BMP2 (bone morphogenetic protein 2)
- BSG (basigin (Ok blood group))
- TSPO (translocator protein)
- RUNX2 (RUNX family transcription factor 2)
- CD38 (CD38 molecule)
- CDKN2A (cyclin dependent kinase inhibitor 2A)
- CHRM3 (cholinergic receptor muscarinic 3)
- CRH (corticotropin releasing hormone)
- CSF2 (colony stimulating factor 2)
- CTLA4 (cytotoxic T-lymphocyte associated protein 4)
- DLG3 (discs large MAGUK scaffold protein 3)
- DNMT3A (DNA methyltransferase 3 alpha)
- DPEP1 (dipeptidase 1)
- DRD2 (dopamine receptor D2)
- EGFR (epidermal growth factor receptor)
- ENG (endoglin)
- EPHA3 (EPH receptor A3)
- EPHB1 (EPH receptor B1)
- EPHB2 (EPH receptor B2)
- ERG (ETS transcription factor ERG)
- GFAP (glial fibrillary acidic protein)
- GH1 (growth hormone 1)
- GJA1 (gap junction protein alpha 1)
- GRIN2B (glutamate ionotropic receptor NMDA type subunit 2B)
- GRM1 (glutamate metabotropic receptor 1)
- GRM5 (glutamate metabotropic receptor 5)
- HDAC1 (histone deacetylase 1)
- HDAC2 (histone deacetylase 2)
- HLA-DOA (major histocompatibility complex, class II, DO alpha)
- HMGB1 (high mobility group box 1)
- IL1B (interleukin 1 beta)
- IL10 (interleukin 10)
- IL18 (interleukin 18)
- ITGAV (integrin subunit alpha V)
- JAK2 (Janus kinase 2)
- KCNA2 (potassium voltage-gated channel subfamily A member 2)
- KDR (kinase insert domain receptor)
- LRP2 (LDL receptor related protein 2)
- MTAP (methylthioadenosine phosphorylase)
- OPRK1 (opioid receptor kappa 1)
- P2RX3 (purinergic receptor P2X 3)
- PRKCA (protein kinase C alpha)
- PRKCB (protein kinase C beta)
- MAPK1 (mitogen-activated protein kinase 1)
- REST (RE1 silencing transcription factor)
- ROBO1 (roundabout guidance receptor 1)
- ROCK1 (Rho associated coiled-coil containing protein kinase 1)
- CXCL12 (C-X-C motif chemokine ligand 12)
- SOD1 (superoxide dismutase 1)
- SPP1 (secreted phosphoprotein 1)
- STAT1 (signal transducer and activator of transcription 1)
- TNFRSF1A (TNF receptor superfamily member 1A)
- UCN (urocortin)
- NR1H2 (nuclear receptor subfamily 1 group H member 2)
- VDAC1 (voltage dependent anion channel 1)
- VEGFA (vascular endothelial growth factor A)
- VSNL1 (visinin like 1)
- CXCR4 (C-X-C motif chemokine receptor 4)
- GPR65 (G protein-coupled receptor 65)
- SOCS3 (suppressor of cytokine signaling 3)
- SMC3 (structural maintenance of chromosomes 3)
- ASIC3 (acid sensing ion channel subunit 3)
- SLIT2 (slit guidance ligand 2)
- TRIM14 (tripartite motif containing 14)
- BCL2L11 (BCL2 like 11)
- CXCL13 (C-X-C motif chemokine ligand 13)
- MGLL (monoglyceride lipase)
- SYNPO (synaptopodin)
- MCF2L2 (MCF.2 cell line derived transforming sequence-like 2)
- RHOBTB2 (Rho related BTB domain containing 2)
- ARC (activity regulated cytoskeleton associated protein)
- CRTC1 (CREB regulated transcription coactivator 1)
- SMUG1 (single-strand-selective monofunctional uracil-DNA glycosylase 1)
- TRAT1 (T cell receptor associated transmembrane adaptor 1)
- NMUR2 (neuromedin U receptor 2)
- SLC12A5 (solute carrier family 12 member 5)
- WNK1 (WNK lysine deficient protein kinase 1)
- SUV39H2 (SUV39H2 histone lysine methyltransferase)
- CD276 (CD276 molecule)
- PRRT2 (proline rich transmembrane protein 2)
- AZIN2 (antizyme inhibitor 2)
- CHDM (Chordoma)
- OSR1 (odd-skipped related transcription factor 1)
- FSIP1 (fibrous sheath interacting protein 1)
- SGMS2 (sphingomyelin synthase 2)
- GADL1 (GAD like acidic amino acid decarboxylase 1)
- MIR145 (microRNA 145)
- MIR217 (microRNA 217)
- MIR34A (microRNA 34a)
- BDNF-AS (BDNF antisense RNA)
- MIR486-1 (microRNA 486-1)
- COMMD3-BMI1 (COMMD3-BMI1 readthrough)

UMLS: C0279530
